'de novo' IMP biosynthetic process
Aspergillus nidulans FGSC A4, Gene Ontology annotations

The chemical reactions and pathways resulting in the formation of IMP, inosine monophosphate, by the stepwise assembly of a purine ring on ribose 5-phosphate.

Identifier: GO:0006189
Synonyms: 'de novo' IMP anabolism; 'de novo' IMP biosynthesis; 'de novo' IMP formation; 'de novo' IMP synthesis
Parent terms: is a IMP biosynthetic process
Aspect: biological process
Evidence codes: IBA biological aspect of ancestor; IEA electronic annotation

Genes annotated directly (3):
- ANIA_04464 (purine biosynthesis protein purH): involved in, IBA; IEA
- ANIA_04739 (phosphoribosylaminoimidazolesuccinocarboxamide synthase): involved in, IBA; IEA
- ANIA_10753 (phosphoribosylglycinamide formyltransferase): involved in, IBA; IEA

Genes annotated directly: involved in, IEA (6):
ANIA_03626, ade1, ade13, ANIA_00495, ANIA_08121, ANIA_10837
